Factor: CHD8 (chromodomain helicase DNA binding protein 8)
Organism: Homo sapiens
Source: GTRD 20.06 (part 1 of 6)
Method: at least one ChIP-seq meta-cluster of the factor in the promoter, -1000 to +100 bp from the transcription start site

Bound genes (15788):
EPHX1, GTPBP6, YWHAG, BLOC1S2, ENSG00000271099, RHPN1, RPRML, ENSG00000255949, PRPF39-DT, PRECSIT, ENSG00000236869, GLUD1P2, RAB24, ADAMTS9, RASL10A, MSH5-SAPCD1, LOC124904154, DNMT1, TMEM184B, SPHK1, LINC02418, ARSG, ADGRL3, TRPC6P5, CNDP2,
APOBEC3G, OSGEP, SMAP1, SNORD59A, IL4R, INF2, AC005920.3, SRP9, LINC00343, CAB39L, ERLIN2, A2M-AS1, SMCO4, WNT5A-AS1, MIR34AHG, OXLD1, NEMP2, ENSG00000260395, TMBIM4, EP300-AS1, RAB31, UCKL1, SOX5, AC012676.3, EXOSC3,
NOS3, AC008686.1, ALAD, STMP1, CPLX2, PON1, AKAP8, PSMA5, TMED8, HNRNPA0, TRMT13, ENSG00000272721, MIB2, ADAM15, ENSG00000229204, CITED4, SUPT16H, ZNF628, RASSF1, SCAMP1-AS1, DDX1, RN7SL479P, SRA1, ASAP2, CLCN3,
MRPS23, NRGN, CCDC28A, FANCG, ENSG00000276680, DDX47, USP29, AC115622.1, DNAJA4-DT, WWTR1, AP4M1, ENSG00000270607, PCSK1, LRRC40, PPP1R14B, BRWD1, LOC642361, LINC03002, AC062015.1, CEP44, ENSG00000228295, CLDND2, SYAP1, HEG1, RNF126,
ZBTB25, LYST, GABARAPL2, LOC124907890, H2AC17, BTRC, CECR3, SNX21, RAB8A, AURKA, PRR11, CCDC87, ENSG00000246250, TMEFF2, SSR1, SNORD116-2, RASSF5, ATP5MG, CCDC39-AS1, BCAT1, DPY19L4, GTF2A1-AS1, TMEM176B, AL355306.2, INKA2-AS1,
MPHOSPH8, SBNO2, AC012306.2, TVP23B, ZNF548, TLL1, LINC02139, MPV17, PFN4, GNG11, FJX1, H3C12, ASPHD2, NUP35, PTRHD1, AL355001.2, GDPD5, LIG3, RNA5SP371, FDXR, AC021016.3, ZPR1, ENSG00000116957, ENAH, CDK12,
ATG5, LOC100507250, PPAN, CARHSP1-DT, MBOAT7, CASKIN1, RAMP3, SEMA3A, PXDNL, ENSG00000234695, RTRAF, GNAZ, PDCD10, NARF-AS2, KDM8, PSMB1, ENSG00000249673, SCYL2, COP1, RN7SL267P, KLLN, MX2, MIR5708, ENSG00000251735, ZNF544,
TRAPPC4, LOC124909496, AC026523.1, TSC22D4, EIF3H, COMMD4, COMMD5, GRHPR, MIR210, PLEKHD1, ATP6V0E2-AS1, INPP4B, LOC100288208, ST6GALNAC6-1, ESCO2, ENSG00000273217, SLC25A36, AC091917.2, NCKIPSD, ZNF609, CATSPERZ, PRLR, ENSG00000272853, ARHGAP20, USO1,
MIR1322, ZBTB48, KIAA0930, RAPGEF2, DYNLL2-DT, GDF7, CHCHD5, RABL2A, RBM22, AC074138.1, PPT1, CCNB1, ENSG00000257327, AL592166.1, E2F8, PSMD1, ENSG00000274265, ARHGAP6, KDSR-DT, FAM86DP, DNAL4, TMEM151B, CPB2-AS1, FAM149B1P1, ARMC7,
PRKCH, AC142472.1, LOC124900555, MDH2, NEK8, CPSF6, COPB1, PTPN21, CIT, EPM2AIP1, ENSG00000272980, MORF4L2, PGD, KBTBD11-OT1, SYNCRIP, PRPSAP2, NSUN4, IFNLR1, TSPAN5, DKK1, AC011731.1, TZMP1, SRCAP-AS1, USP42, LERFS,
PRXL2C, ENSG00000231276, LOC105371129, GALR2, ENSG00000267852, NSG1, SMARCA4, SLC14A2, ENSG00000262471, AC114730.1, SLX4, S100A10, MYOM1, P3H2-AS1, TRPV3, CLPS, SLC25A22, ENSG00000233656, KBTBD6, AC010531.3, ENSG00000259160, CCN5, SEMA4A, MOCS2-DT, RPS6KB1,
ENSG00000258674, ENSG00000213118, ENSG00000256377, LAMP1, SOX13, ACD, SHBG, ZNF345, U2SURP-AS1, PENK-AS1, TAF3, NUDT18, TTC17, GFER, MIR130A, KCNJ8, TTC23L-AS1, KLC2, STXBP5, APBB1, GAL3ST4, RARRES2, PSG11, SEC63, ARVCF,
CEP15, NFIA, SLC30A1, GIGYF2, MIR1915HG, ENSG00000283142, GPSM2, SGIP1, CDH24, MRGPRX6P, CACHD1, ENSG00000271380, B4GALT3, ARV1, KRT8P50, QSER1, SYNJ1, SAMD15, AP000879.2, UBN2, PTK6, PDK1, FSTL5, CDKAL1, FAM229B,
GLUD1P3, PTGES3L, NCOR1, SMAD3, H1-10, ENSG00000234494, ENSG00000260874, ENSG00000246596, TYW5, SSBP2, ANKRD42-DT, NALF1, TEKT1, IDH3A, TH, SURF2, ENSG00000262352, TRAPPC3, UIMC1, ZFR, GNAI2, HSD17B4, ZMYM4, ZNF692-DT, SYCE1L,
MCAT, CBR3-AS1, AL136982.7, DENND11, MEIOC, C2orf78, ZFAT, ZNRF3, TAF6L, SHC3, VTRNA1-2, MRPS31, WARS2-AS1, ZNF385A, FAUP3, PLEKHA6, MKLN1-AS, RIPOR2, ARPIN-AP3S2, ZNF570, ATAD2B, CUEDC2, KIFC2, MALAT1, CC2D2B,
NEDD8, ENSG00000270316, KDM1A, ENSG00000212717, RNF139-DT, DECR1, ENSG00000261423, ARL13B, AC110285.5, RETSAT, TOR1A, FAAP100, CRIP1, SDC1, ZBTB10, TMEM8B, AC126763.1, AD000671.3, THBS1, AL358781.1, ENSG00000167774, SLC9A7, ENSG00000255139, FST, GHITM,
AGPAT3, TMEM217, PGAM5, MEAK7, AC134682.1, ENSG00000283590, FAM221A, CHAF1A, OTUD6B-AS1, SOX21, CPAP, AC137630.3, ZHX2, NUDT13, EMG1, COG1, CELF1, RASL12, TMEM108, RNU6-7, ENSG00000204685, ATXN7L3B, AIFM1, TKTL1, FOXD3-AS1,
VAMP4, CDH2-AS1, RPL7A, IFIT3, CFAP57, PLEKHA5, L3MBTL2, ZNF32, PMEPA1, PMEL, HPF1, AC015813.4, TMEM183A, RNF227, MTG2, CPNE5, ENSG00000233203, SLC27A1, MRPS9-AS2, ENSG00000239523, DRAP1, DARS1-AS1, RBBP7, ZNF554, HTD2,
ATXN2-AS, ZNF256, ENSG00000226822, LINC00652, NDUFB1, GRSF1, ENSG00000258529, RNA5SP336, NSRP1, FDFT1, KCTD10, ASB6, ENSG00000228327, PIK3C2A, EME1, ENSG00000259115, AC007952.3, AL158151.3, G2E3, MGST3, PIGO-AS1, TRAPPC14, GCNT3, MBD6, LRCH3,
ENSG00000279068, GREB1L, TUBA1B, RNU6-92P, AC012150.1, KMT2A, TIRAP, ENSG00000275634, SLF2, FBXO41, SLC7A5, ENSG00000272192, XYLT1, UFM1, SPEF2, C1QL1, TMC7, MAPK12, SEMA6A-AS1, RANBP3, LRP11, PHF3, CDK9, MIR6892, TMEM184A,
ALG14, MRPL20-AS1, MTHFS, EIF4A2, MTA1-DT, TXNIP, LOC101927793, ZNF195, LSM11, MROH8, SBK1, LINC01229, MIDEAS-AS1, ATF6B, TPRN, UCHL1, ACTN4, UQCC2, H4P1, NOLC1, TPM4, RAD51, SNAP29, NRXN1, ENSG00000225650,
PALS1, TMEM147-AS1, FSAF1, FZR1, INCA1, ENSG00000064489, H4C8, LATS1, ENSG00000159239, ENSG00000229989, RASSF8, KLK15, ZFC3H1, AAMDC, EXOSC5, NUDT12, ZNF516, LOC101927413, STK11, SULT1A2, ENSG00000223734, EMSY-DT, CALU, JOSD1, OTUD1,
SLC30A5, UFC1, PRUNE1, UBE3A, PHIP, ACSS2, ENSG00000264920, CHMP1A, AC005229.4, PIP5K1A, LINC00960, TTYH3, METTL1, GSPT1, ENSG00000237298, CCNE2, KATNAL2, ENSG00000248949, ITK, CD63-AS1, MRPS27, GRAP2, HARS1, AC233266.2, PEX5L,
AC022509.4, C1QTNF6, CCNL1, AC008734.2, NIBAN3, C11orf96, ENSG00000280426, MACROD2-IT1, AZIN1, BMAL1, MYBPC2, DYM, COL28A1, DNAJB5, ENSG00000186301, HARBI1, SMIM2-AS1, PWWP3B, AL139246.5, DUS3L, ZNF850, ENSG00000223797, PNCK, CCDC138, EHMT1,
ARSK, ENSG00000244036, ENSG00000271938, PEX16, ROGDI, TMEM44, PABPC4, TBX4, SENP7, DIO3OS, AMPD2, ALKBH6, MEPCE, TOMM6, ENSG00000271784, L2HGDH, TOM1, KLHDC8A, ATP2C2, RNF32, BSCL2, HMOX1, PDXDC2P, PPP1R21, JAK1,
CORO1A, DACT3-AS1, CASTOR2, GIPC2, TMEM14C, NSD3, SCRN1, ANAPC10, ERP29, PLCZ1, NFATC2IP, WDR45, AC006116.9, ENSG00000240108, BRD7, RAPGEF5, KIF11, ERI3, ENSG00000272662, GBX2-AS1, TRIM69, R3HDM4, ENSG00000250238, AC093117.1, PDE3A,
CRK, NUBP1, AC084082.1, HOXB5, POMGNT1, HEIH, GPR155, TCF12, SLC25A39, SLC25A19, SLC6A6, USP24, GNG4, SEC11A, NASP, CCDC80, AP006565.1, AL450344.3, XTBD1, AGFG1, ITM2C, AC044849.1, LRRFIP2, AGBL5-AS1, ENSG00000273259,
CCND3, ZNF460-AS1, STX17, AIRIM, CREBL2, KIF16B, AKAP7, MPP2, BCAM, ENSG00000267022, GMIP, FRMD6-AS1, DDC, SLC25A25, MTA1, CBLL1, PHKG2, SLC30A6, RAB23, DPM1, AC005256.1, PLA2G6, MTMR4, THAP6, ENSG00000177738,
SON, ZFP37, TNFRSF4, FBXO4, ZFP28-DT, SLC5A6, ACYP1, VAC14, TINF2, UTP11, ELL2, TDRD7, MIR548AJ2, COG4, PDE11A, NTHL1, RPL17-C18orf32, STK24, RPL23AP21, FCHSD1, TMEM263, AP002358.1, EEF1AKMT3, FBXO34-AS1, SIPA1L1,
AL137798.1, AC005586.2, HCG18, PPIA, NAGPA, ENSG00000280152, EXOSC6, MIR8078, C22orf39, NOVA2, FBXO21, OBSL1, PRKRA, ENSG00000206120, ESRP2, SNRNP70, ENSG00000176912, ENSG00000213543, ACBD5, LOXL2, WDR1, ZNF774, SLC12A2, MCF2L2, AC114737.3,
AC084018.2, SSBP1, ENSG00000248780, TRIB1, SNORD84, MAN2C1, MTND1P24, FLYWCH1, TUSC1, LINC00472, TARS3, ENSG00000271538, ZNF566-AS1, CA4, KCNMB4, TRAF3, MTDH, ENSG00000259098, AC019257.2, LOC124900186, ZNF517, ARHGEF9, NPR3, SYT2, CYP1A1,
NUDT17, CAPN14, DHX8, LYPD6B, MLH1, CLCN5, ACADM, MEX3B, SH3GL1, CLIP1, ZFP64, WDR87, TUBB, EFNA5, PDE7B-AS1, AC093677.2, PDGFB, SPAST, MED13, REEP5, UBE2E2, ENSG00000260641, APOLD1, LTAP1, ENSG00000249572,
BPHL, LINC02983, GSDME, DNAJC11, ZFPM1, RPS17, LOC101929270, AC008897.2, HIBCH, ENSG00000236153, HP1BP3, LOC105369167, RN7SL176P, FLI1, ENSG00000237451, ENSG00000258457, SCARNA7, SLC17A5, ARHGAP15, LINC02018, DNAJB9, TARBP2, LOC110467521, RNF7, ARF4,
ZNF106, DND1, ENSG00000255663, CCDC71, CCDC183-AS1, RASSF3-AS1, TRAPPC2L, ENSG00000227072, MRTFB, ENSG00000254944, UBE2F, TPRG1LP1, FAM241B, BBS10, RBX1, GSTP1, TRIM28, AC097358.2, ENSG00000262294, ENSG00000278045, RCN2, ALKBH5, THAP5, RB1-DT, WNK3,
EPS8L3, SNORD43, AMN1, COPB2, TRA2B, ADAMTSL2, RBBP4, ENSG00000232912, SPANXB1, PDE1C, SIRPA, H2BC5, TRDMT1, LINC02028, ENSG00000275461, RPL23AP82, TDRP, LINC00473, PDE4DIP, ENSG00000254854, DELE1, ENSG00000246323, SPTAN1, ZBTB46, ENSG00000272896,
SUN2, AL442128.2, GLUD1, DBF4, ZNF398, ZNF491, ZNF561, ENSG00000258404, MLXIP, WDR91, SELENOT, PCDH18, FRMD3, METTL9, DUSP1, CNOT10, RPL30, ICAM4-AS1, ZC4H2, SNORA78, ZNF461, AC090589.2, ARHGAP27P1-BPTFP1-KPNA2P3, LINC00160, DDX19A,
C14orf39, ENSG00000204860, OPN3, RALGPS1, MRAS, CRIP2, CCDC61, GPR83, MYBL1, ENSG00000235501, KIF20A, SNX18, CPNE3, TMEM41A, ARAF, CNNM4, SWT1, ENSG00000282988, ZFYVE21, JUND, LAMA4, AC073389.1, NPM3, TEX10, NFKBIA,
ENSG00000270718, KIF15, MTCL3, BUD31, TAPT1, KCNC1, MPG, UAP1, WDR59, SLCO5A1, ENSG00000178882, SPRY2, LOC100652758, PALS2, PSMB4, CABCOCO1, URAHP, ENSG00000251322, NUP214, PCBP1, CALR3, FCGRT, ABCB7, RNF213-AS1, HSPA6,
ENSG00000255513, LINC02356, RPL13AP22, VPREB3, AC010271.2, OOSP4B, PSMB3, TPPP3, LINC00896, DGKA, HDGFL2, ENSG00000233918, DLG1, ZNF618, PYROXD2, PRMT8, KCNAB1, GPR146, ENSG00000256861, GCLM, ENSG00000236478, DCC, GPAT4, GSE1, VANGL2,
RC3H1-DT, CEP170, ZNF573, THNSL2, EIF4A3, PTGS1, FARS2, ACADL, ENSG00000165121, CRYL1, GALNT2, ALG12, CYLD, QKI, AMPD3, SCGB1D2, GHDC, CIRBP, ZC2HC1C, ZNF497, DOCK7-DT, ENSG00000256966, C10orf67, ENSG00000275645, ABHD18,
CCAR2, RAB35, TMEM100, TYW1, RAP1GDS1, ENSG00000213376, SS18, TMEM223, ZNF425, FRG1, ENSG00000237980, MAP3K10, SET, ANKRD50, SLC19A1, SLC71A2, AC091133.3, OR10G9, RPS19, ANP32B, ENSG00000230530, PPP3CC, ID2-AS1, FGF13, LOC646870,
AC006058.3, ANKRD13C-DT, GRIN1, BMP7, AKAP8L, PLCL2, ENSG00000258080, PTPN12, PSRC1, ARHGEF40, ZNF564, SND1, ENSG00000240107, TMED7, STAG3, YDJC, AC015802.1, TNIP2, MIR4757, GGCTP1, TSG101, NEU3, BMPR2, RNU5E-1, AZI2,
ZSCAN16-AS1, GOLIM4, KIF6, NKAIN4, ENSG00000259171, RMI1, ENSG00000270024, LOC124901355, ATG12, MIR378A, FARP1, VPS52, ENSG00000280302, RNPC3, RAP2B, AC016773.1, ATP5PD, PARK7, ISOC1, PNMA8A, MED28-DT, ADIPOR2, MOSMO, RSBN1L, NDUFC2-KCTD14,
NKX6-1, ZFP1, NCK1-DT, ENSG00000259349, HNRNPH2, ENSG00000197582, AC011978.2, DYNLRB2, CENPS-CORT, USP35, SDHAP1, FAM234A, KCNJ5, AC007601.2, TENM2, NUDT14, FAM3A, KIAA1586, ELMOD3, RAB40B, AC079447.1, SNORD24, FGFR1OP2, DNALI1, CTBP2,
ZNF775, RANBP2, KATNAL1, HNRNPL, LYNX1, DDX31, SLC46A3, OSBPL9, NDUFS6, ENSG00000280530, ZNF767P, MAP2K2, MIR4674, DEXI, CDCA8, PCED1A, PPATP1, ENSG00000279993, CEBPG, KCNB1, LINC01499, PABPC5, ASPSCR1, VAT1L, HIST1H3B,
RPL35P5, ENSG00000241146, MIGA2, RNF145, PAPOLB, SUSD4, SNX24, RIMS2, ENSG00000201640, KXD1, FOXO3, KANK1, AC024909.1, FASTKD4, PDXP-DT, LTB4R, MALT1, GUCD1, GGA2, TIMM17A, ADH5P3, CCDC25, MIR638, TGS1, ENSG00000280363,
ENSG00000267532, ATP6V1E1, ELMOD2, AC010913.1, PRTFDC1, FIRRE, TTF2, PAQR3, ENSG00000274647, ENSG00000275906, ANKMY1, AL137060.3, POMK, ACSL1, OIP5, ENSG00000256248, RPL23A, ZNF207, VTRNA1-1, STX10, MAPK7, IRAK1BP1, ENSG00000254027, SRP54, ENTPD7,
GAS1, RSU1, SMS, ENSG00000283352, TANGO2, SCP2, PIGN, ZNF329, CAMK2G, AC091212.1, ENSG00000279650, PTTG1, PRELID1, MRRF, DDX39B-AS1, SCUBE3, ARRB1, CYB5B, EBF4, CCER1, LCEP1, FUBP3, FHOD3, SGTB, PLPP3,
ORC3, CHRNA1, ITGA6, CHERP, DTHD1, DEDD, PCDH12, STXBP3, DLGAP1-AS6, MAU2, CREB3, CRYM, PLA2G12A, CADM1, ENSG00000283663, PLCB2, TMEM45A, ENSG00000283156, RPL21P49, LINC01376, RNU2-2, KRTCAP2, ZC3H10, TBCD, ARL6IP6,
ADNP-AS1, UBE2M, CARS2, TRIM71, CTH, TOP3B, ENSG00000253379, BTNL8, PPP1R16B, ZNF133, DTX2, ONECUT2, GNG12-AS1, ENSG00000188280, MAML3, STOML2, BRCC3, OSTF1, LINC01686, WDR49, MAFG, MRPL50, ZNF670-ZNF695, KDM6A, RYR2,
ETAA1, RIPOR1, LNCARSR, ZNF77, DBR1, SLC6A8, LIN7B, HEBP1, DENND1B, CPS1, MPC2, DDX39A, MXD4, VSIG10, ZNF148, ZNF317, CHRNA5, NELL2, EEF1A1P45, ENSG00000272476, HOXD8, PEX2, DGKB, ZFYVE28, SP2,
ROM1, NR2F1, ENSG00000261717, CSF1, AL359458.1, BHLHE22-AS1, AL136131.3, MIR3180-5, LINC02458, PDCL3, GBF1, RPL23AP5, LINC02961, AC004466.2, RNU4-40P, MYO1D, LINC03057, DET1, MAP4K3, LOC124907880, DCDC1, CCNA1, SNAP25, SP140L, MIR3912,
ARFGEF1-DT, SCAND3, BRD9, LBX1, FN3KRP, PPP2R5C, KRABD3, ENSG00000272250, CCDC12, GAST, ICAM1, EYA3, GPATCH11, RPL23AP79, ENSG00000271385, AL354754.1, POU4F3, USP15, ALDH1B1, SERINC5, CRYBA1, ENSG00000230124, Z98752.4, NECTIN1, MAGI1,
PSPH, DNAAF10, FMC1, EZR, PLCB4, KCTD1, GGN, ENSG00000203709, HOXC12, LIMD1, NELFCD, GPC6-AS1, USH2A, UMAD1, ZBTB22, AL354892.1, SLC26A6, ANXA2R-AS1, RNU2-35P, ENSG00000277830, ZNF219, DDX11L5, RPS29, TTC21B, AC004908.2,
LRRC8D, NSG2, AGGF1, OGA, PJA2, FRMD5, OGFOD1, ENSG00000272617, BICD1, QTGAL, ENSG00000254481, GINS1, PHLDA1, SVIP, TRIM15, CS, RNF182, MAN1B1, TRO, BCL9L, MARF1, ALDH6A1, GTF3C6, CHD8, MICAL2,
RPL6, LRRC57, HAUS2, LOXL1, THOC6, CERS4, ENSG00000279983, NR2F1-AS1, LUZP1, RBM27-POU4F3, RNF175, ENSG00000283549, FOXP4, BAHCC1, PRDX1, RAB4A-AS1, ZNF644, AP5Z1, NDUFA12, TMEM30A-DT, ENSG00000250038, DDX50, ENSG00000268266, IMPA2, ENSG00000258981,
ENSG00000279161, GPR137C, AC006159.1, NUDT9, ENSG00000271456, PANK3, ENSG00000248821, AC079362.1, PIGS, ENSG00000244627, NUP107, RABEPK, CBLB, PARN, SPAG4, ENSG00000264813, GBA1, SPCS3-AS1, AC084876.1, MED10, ENSG00000243287, BIRC3, PPP4R1, PRKCQ-AS1, ENSG00000246263,
ENSG00000255642, EGR2, ADAMTS12, ENSG00000279073, SMYD2, NHERF2, BLMH, PROM1, ARFRP1, MORC2, SAT1, LRRC28, TRGJP2, ENSG00000245552, VPS35, RNU6-1015P, ABHD6, AL109811.4, C17orf58, DSEL, PGM5P2, PTCD1, RGPD6, SAE1, SDK1-AS1,
MED1, LITATS1, ENSG00000261886, ENSG00000228737, FASTK, EXT2, SMAD3-AS1, ENSG00000268186, NMNAT1, SNORA71D, HPS4, CIMAP3, SLC35A1, NXPE3, CCDC149, ENSG00000276755, TBC1D32, DNAJA2, ERBB4, LINC01541, GLB1L, PFDN1, CDR2, NAA15, ZNF322,
CKS2, RCOR1, RBM19, GRIA4, LINC02981, DRAM1, ENSG00000248278, OTUD7B, NET1, EMG1-1, AL392046.1, RNVU1-14, NOS1, ENSG00000272438, DNAJA2-DT, VWA8-AS1, TIMM8B, ZNF383, DORIP1, LBHD1, DNAJC19, MRPL12, EPCIP, ENSG00000236894, RAPGEF3,
WDR54, PDIK1L, AL137856.1, LOC124902769, C1D, MFF-DT, TRMT5, ZNF230-DT, DSCR9, MAK, PTP4A1, GMPR2, ATR, ITPK1, BRF1, NUP155, DOCK5, ENSG00000233998, LINC02288, ZMYND19, ENSG00000274934, GLTC1, ELF1, KIRREL2, C16orf46,
DANCR, SMARCA2, CTC1, hsa-mir-423, LPCAT3, MT-ATP8, ENSG00000206417, BZW1, AC254633.1, ENSG00000245281, PGBD4, ZNF426, ENSG00000273299, AC068473.5, MOB1A, HYLS1, LCN9, TASOR, SLC75A1, FUOM, AC093523.1, ENSG00000255145, SNORA24B, ENSG00000279958, MKX,
HOXA10, RNGTT, BCL2L11, KBTBD8, ENSG00000240761, ENSG00000262633, DAPK1, FKBP7, RB1CC1, GPHN, ENSG00000272410, ZNF285, RYR3-DT, RNVU1-26, REXO4, PRRG1, FAM117B, BUD23, TSSK6, GPR180, EXOSC8, ZMIZ1-AS1, TRAM2-AS1, TEX28, PKIB,
POLRMT, AC083880.1, ENSG00000214289, ENSG00000108958, ZBTB34, YME1L1, UNC13D, GTF3C3, CHSY1, PUM1, ENSG00000182621, AC079610.1, ECHDC1, TRAPPC10, NEPRO-AS1, MATCAP2, SALL4, ENSG00000203706, MOGS, CD163L1, LPCAT2, ENSG00000265179, ENSG00000273249, ANKMY2, CDAN1,
AC024610.2, CNGA4, SSR4P1, ENSG00000269622, SLC27A3, RAB3C, BMERB1, PSME3, MTF1, AC023790.2, PATL2, MYLK3, IP6K1, ADAMTS7, AC083841.2, ZNF775-AS1, CRKL, TBC1D1, MPZL1, ITPR1, GSK3A, SCRIB, AC015871.4, PTH2R, LINC01152,
TMEM222, TBCEL, ZFAND3-DT, ENSG00000260992, ZNF76, TAMALIN, AC100793.2, AGAP2, VAV3, ABCC11, AC087683.2, FANK1, ENSG00000253552, AL162171.1, TSTD3, LINC00467, NDUFS3, ENSG00000198948, CADM4, ZNF576, ENSG00000218175, SSBL3P, ENSG00000268133, E2F5, DPY19L2P1,
ZNF224, PTAR1, WEE2-AS1, ADD3-AS1, RABGGTA, MYL12B, C19orf44, ENSG00000263307, TCTN3, APBA2, ENSG00000248092, FIP1L1, AATF, ENSG00000272931, ENSG00000271443, H2AZ2, SPTBN4, FAM120AOS, STAP2, LSAMP, MLLT1, LOC100505942, CSPP1, RNU6-32P, NCOR2,
ENSG00000282718, KIF9, SPCS3, SFXN2, LINC02980, PCSK1N, GRPR, MANF, ALPK2, RAB3IP, DHPS, FAU, AC005779.2, ZNF860, AL049780.2, CCDC83, PANX1, PRKAB2, SCAI, FHL2, COX19, AC084871.1, OPRL1, ENSG00000248422, ENSG00000264538,
ENSG00000238166, NACA, COPS4, SLC2A9-AS1, ANKRD53, AL033384.2, AC116025.2, CPEB2-DT, EVI5L, ENSG00000227014, NDST2, SUPT7L, ENSG00000280087, ENSG00000166848, YTHDC1, EFEMP2, ANKRD40, IQUB, PPP1R8, ENSG00000260173, IKBKE, PTPN3, FBXW5, ENSG00000280571, SPEN,
FGD4, ARL16, MTHFD2L, EWSR1, RNU4-91P, RP1, CDK17, LAD1, ENSG00000276496, MRPL52, PIK3R3, CYB5D2, ST8SIA6-AS1, MRPS30-DT, AC004241.4, MTMR14, PCDHB5, MIR425, MIR4453HG, TMEM132E-DT, SNORA13, NFE4, WAPL, ENSG00000267433, HTATSF1,
TBC1D5, ZNF114, GNL3, MDM2, CSTF3-DT, SLC26A2, RNF151, TMEM221, AP2A1, LOC124906712, RPS13, MINK1, PDIA4, PCSK7, TMEM80, FGF12, DNLZ, PWWP2A, CFAP251, NAPEPLD, AC009570.1, SMIM14, SERTAD2, PAGR1, DHX37,
AL360267.1, AP001469.1, DCUN1D4, LPCAT1, CYP2A7, ENSG00000269859, MARCHF8, GTF2E2, SIX5, H2BC6, POLR1F, PLA2G4E-AS1, ANAPC2, CSTF3, MIR548AL, ENSG00000172014, LNCOC1, CETN3-AS1, SNED1, ZNF513, SIN3A, FKBP10, TOB1-AS1, ERICH5, HOXA11-AS,
LINC00471, SRPRB, ENSG00000256028, ZNF140, ATP1A1, MGA, SAR1A, ENSG00000221879, KRT87P, GFRA1, OLFM3, GRINA, KLHL18, RPLP0, MIR4638, UPF3B, SRD5A1, ENSG00000245330, ENSG00000268364, PTRH2, RHEB, RNF13, ZDHHC13, GFOD1, PDSS2,
HMGXB4, ENSG00000225170, AC011287.1, TLE3, HAPLN4, DEFB105B, ENSG00000269755, UBXN7, BAALC, SOCS2-AS1, ZNF184, ZNF321P, ERH, GVQW3, ZNF569, UBE2Q1, TMEM201, EMSY, ENSG00000235857, NEK4, ENSG00000139323, ARIH2, PTPRB, CNOT8, METTL3,
ENSG00000259577, SLIRP-OT1, JADE2, LINC02202, LAMB1, EPS15, MTNAP1, NDUFC1, AC027644.3, HNRNPA1P29, PEX12, POU4F2, ZMIZ1, CENPH, ADAM32, ENSG00000223475, LINC00869, TAX1BP1, CFL2, ARAP1, ENSG00000258311, RHNO1, AC068790.6, VDAC1, RNVU1-3,
ATF7IP2, LGALS1, RUFY2, ENSG00000270330, ENSG00000231294, FAM114A2, ENSG00000267321, ENSG00000200890, FNIP1, SLC35B3, RAB2B, DNAJC14, RABL3, RPS29P28, STAMBP, WSB1, CTDP1, SYNGR1, COL6A3, RUVBL2, ADGRG6, SEPTIN3, THOC3, NEK1, RBPJL,
PARD3B, ZNF771, MIR4492, NUDT22, LOC102724159, UNC50, AK2, ARL2BP, TEFM, WFDC11, BACH2, NRP1, ENSG00000233747, ZNF843, RNASEH1-DT, ENSG00000226200, ENSG00000254140, PCNX1, ISCA1, TMEM271, PPFIBP1, AC011466.1, NME7, ENSG00000259425, ENSG00000235944,
ENPP7, MYCL, RPL21, AC107021.1, SLC48A1, MIR1297, ZSWIM3, LIN54, ATP6V0B, ABCA5, SLC22A17, SMTN, SH2B3, ZSCAN18, ZNF56P, B4GALT4, TIFA, AC097532.2, AC018926.2, MRPS30, EEF1A1P23, RFX3, ENSG00000274800, AC093206.1, PALMD,
HOXC13-AS, PLCG1, SATB2-AS1, ULK2, ATE1, RARA, NDUFB4P6, ENSG00000188223, ENSG00000253477, PSEN2, PTPRD, AC012615.1, ENSG00000236773, ENSG00000250031, EXOSC9, SNORD42B, FOXM1, RAB11A, ENSG00000213888, RN7SL300P, ANKRD31, DISC1-IT1, NPM1, ARHGAP27, TMEM97,
LRPAP1, TYSND1, PNRC2, AL359551.1, ENSG00000224829, CSE1L-DT, NAA38, EDIL3, IPO5, VPS51, PHKA2, NAGLU, OCIAD1, GARRE1, AC013553.3, MIR153-1, EFCC1, RBBP8, ZFP92, CLDN6, BCL11B, HERC3, BRI3BP, DYNC1I2, DDX39B,
KLHDC3, CDKN2B, NLGN1, ANKRD42, LOC100422300, TTC9C, HECW1, RNF123, RPL7AP77, PLPPR5, XRCC2, HAPSTR1, ENSG00000181511, COMP, FALEC, BCKDK, FAM20A, PIK3C3, ENSG00000261029, R3HCC1, SNORD60, MAML1, RMP64, TRAK1, RPL34-DT,
RBM4, PDIA3, EPHB1, MCTS1, SCAF4, CNNM2, PCBP3, LY6S-AS1, ZDHHC22, CYP2E1, AL136307.1, EIF3J-DT, TGFBR3, PFKM, LINC02108, C2orf42, MOCS3, JUP, GNAI3, SNORD101, LRRC4, HSPA1B, ZNF782, VDR, RGMB-AS1,
TRBV7-5, SRSF11, LARP4B, PIP5K1B, PSKH2, ZNF174, ARL5AP3, AXL, PRSS36, LINC01134, ZZEF1, WASL-DT, OTUD3, MFF, SCD5, ARMCX3, AL590714.1, PUSL1, NT5DC2, DCLRE1B, AC005863.1, RPL10, XYLB, FANCD2, STRIP1,
IQCC, VCF2, TMEM14B, ADA2, PARP9, PLEKHG5, DUSP12, JTB-DT, CUTC, HOTAIR, AC023300.1, KLHL8, SMARCC2, FBN1, TIGD1, LSM5, ZFTA, ENSG00000270876, ZNF213, PPP1R37, AC093512.1, BYSL, CD4, VBP1, ENSG00000249489,
KIAA1614-AS1, AC106739.1, ENSG00000283627, TYMS, KIDINS220, SGSM2, PPP6R3, SAP18P1, PRR13, WHAMM, MAP3K13, GAPDH, CTDSP2, TIMM9, RPL39, KHDC4, ITGA2B, AC083843.2, ENSG00000279369, PRR20A, PLA2G4D, PEX19, MTIF3, AARS1, LOC100506474,
SPATA16, LHX1-DT, AC134349.1, MIR3150BHG, RAD9A, DOT1L, VPS37B, MACC1-OT1, CFAP44, NPDC1, CWC15, CASC18, ENSG00000271849, ZSWIM9, HS6ST2, PMS2P4, AP000894.4, NECAB3, ISG15, AC026458.2, SUCLG1, TBCK, RBM27, BCL2L2-PABPN1, MAPK9,
UBE2Q2P1, ESYT3, H2BC13, ENSG00000261575, LINC03095, ANKRD13A, RPL28, APOBEC3B, SNHG29, PARP16, FCSK, LIPT2, PRRC2B, NCAM2, GGA1, HMGN3-AS1, F11R, TMEM141, SENP1, TRIP11, FAAP24, FBXO2, AC004895.1, SOCS1, RFX5,
ZFYVE9, KIAA0825, MTA3P1, LINC01482, MRPL54, ABCB9, ENSG00000120341, ENSG00000271576, UBE2W, GLI3, CDC37, ENSG00000267642, ZDHHC20P2, MIR4733HG, HDHD3, SNRNP35, MUC6, ALG5, AL360268.1, RPS23P3, ENSG00000257221, MARCHF3, SMPD2, RSRC1, GTSE1,
PLEKHA4, RAB2A, PSTK, AC126773.6, CENPL, RPP38-DT, ENSG00000255835, ENSG00000279742, PRKCA, ENSG00000267360, ENSG00000229970, SCAMP5, WIPI2, RN7SL760P, SIDT1, ENSG00000215440, RBM8A, PGPEP1, LSM12, KLHL11, ENSG00000228274, POMZP3, ZNF711, ARAP3, SDF2L1,
MRPL49, H4C11, DPH2, MIR1269A, C9orf163, ENSG00000258964, OSBPL8, MED13L, TRNAU1AP, MMP17, RNF32-DT, DNAJB14, ENSG00000224647, AC022182.1, HBEGF, OSGEPL1, PPP6R1, LRBA, CFAP52, URI1, AC025442.1, AC007029.1, RBM25, HEY2, WBP11,
SEPSECS, RNU6-1108P, NFATC4, GAR1, ZBTB21, DSEL-AS1, ZFHX2, NECTIN3, BTBD9-AS1, LOC105370103, ENSG00000220157, ALX1, CFAP184, IPPK, DUS1L, RN7SKP147, AC013762.1, UBALD2, RBM26, ANKRD37, FYN, LRP1, ENSG00000280406, LOC124902453, COQ10A,
RNU1-1, HUS1, Metazoa_SRP, COX5A, CEROX1, OLFM1, ENSG00000186184, RNU6ATAC28P, RFX5-AS1, LINC03146, NOP16, HIVEP3, GS1-24F4.2, RC3H2, AMMECR1L, CCNB3, EIF6, MMAB, CHML, MYBPC1, DENND4B, DAPK2, MT-ATP6, ENSG00000213344, PSG6,
SLC66A1LP, C1QL4, BTBD8, MAPKAPK3, HOMEZ, ENSG00000224816, ETV6, RNF185, CHCHD4, PKD1P6, SLC25A13, NSUN7, RPL9P12, ENSG00000251537, MAPDA, CENPF, UBE2E3, GALNT11, ELOVL5, ENSG00000249240, MOAP1, WDR75, AC025259.1, ZNF577, STXBP5L,
QRSL1, WDR11, ACAD9, ENSG00000254762, PLA2G5, AC092590.1, ZFP28, SYT7, HIP1, PSMD2, NDUFA13, NDUFB4P9, H1-0, SAFB, IRGQ, DOK6, ZNF827, KIF1C, CAMTA2, ZNF394, ENG, ENSG00000215177, ZNF124, UBOX5, SMARCE1,
ENSG00000273345, USP12, SOX30, AL161937.1, ENSG00000230310, ENSG00000174678, PLA2G10P1, CAMTA1, CCNG2P1, ENSG00000279048, TBP, PDGFRA, FBXL4, ENSG00000250522, LOC124900430, ZSCAN5A-AS1, MMACHC, SCUBE2, BAZ1A, ENSG00000279640, AC108025.1, LRIF1, SCAMP3, NUCKS1, ENSG00000224358,
STARD7, PSMG1, ACOT11, ENSG00000282682, AC007637.1, HOMER1, CENPW, WDR47, NBR1, LINC01128, NRG1, PEX11A, AC105137.2, SLC49A3, AC145124.1, ZSCAN9, SLC25A6, LINC02774, LRR1, AC131956.1, NAV2, GYS1, LINC01873, AL109614.1, WT1-AS,
CLCC1, ZNF718, ENSG00000237163, FBRSL1, ARHGAP28, ENSG00000258989, SMG9, OSGIN2, BABAM1, DDI2, RAD18, ATP5MJ, SLC27A6, ENSG00000283321, POU2F3-AS1, MIR181B2, SYT9-AS1, AC020658.5, ENSG00000231245, MARCHF6-DT, AC024267.6, CDR2-DT, SPEF1, KLHL28, CABLES1,
EXOSC2, DNAJB4, ENSG00000258777, CARS1, CYSRT1, ZW10, GTF2IRD1, GDPD1, GANC, LSM7, GADD45GIP1, ENSG00000265099, UBE2A, TRA2A, PAIP2, ENSG00000254042, IFT122, ADGRF3, TEX22, TPH2, ATG3, LINC01703, CHCHD1, KLHL20, LDLRAD3,
PWP1, ARID1B, WNT5B, PHF21B, PPA2, PCNA, SEMA7A, SERP1, CAMK1D, POLR1HASP, AC114956.3, SEPTIN9, FGD3, CERS6, AFF3, C15orf40, DOLPP1, ZNF837, DENND6B, GALNT16, AP002439.1, LSM14A, FDX1, ALKBH3, THUMPD3,
AC078820.1, AMD1, BLOC1S1, ZC3H12C, DOK7, DSTN, WDFY3-AS2, MTERF4, RIGI, SOCS4, MPLKIP, MASTL, EHMT2, UVSSA, AC003102.1, HACL1, FGD5, HLCS-AS1, SARAF, PBRM1, GLCCI1, RNU5D-1, EXOSC1, RIN1, PNISR,
MAPK8IP3, TRAF4, RASGRP2, ENSG00000255432, GIT1, MARVELD3, HECTD2, SNRNP200, AKAP13, C2orf68, AC100791.3, LAMP3, MOK, ENSG00000255121, CUX1, AL139142.1, CCDC88B, TRAJ7, MIR4519, AL359317.1, LINC01013, CCN3, AC009831.1, CNOT12, ENSG00000226864,
SRP68, ZNF784, ENSG00000231561, NR2F2, GSS, MIRLET7A2, LINC02621, ENSG00000259545, FAM86C2P, LINC02249, HLA-DQB1-AS1, SDHC, ST20-MTHFS, CRYBG3, ARHGAP26, SUGT1, CLYBL, SLC6A3, LINC01667, ANKRD39, ENSG00000282278, ENSG00000278773, GABRP, RMRP, ENSG00000267477,
ENSG00000253172, ENSG00000272734, RABEP2, BTN3A2, STOX2, ENSG00000203363, AC068057.1, CYTH1, ENSG00000230021, RTN4, TMEM242, VNN1, ENSG00000277072, ZNF35, C1orf52, ING2, LONRF1, WBP4, GPR176, PAN3, TMEM182, AL033528.2, ANKS3, UNC5C, ARHGDIA,
LMNA, AC022613.2, CFTR, NHLRC2, DAB2IP, NUP205, GRIP1, CFAP53, SOX9-AS1, PLCB3, LEPR, RUMY1, ACVR1B, RPS6KA5, DUX4L17, ENSG00000278013, ZNF521, TF, ENSG00000231566, NSUN6, NR1D2, NDUFS8, HACD3, URB2, HDAC2,
NONO, LMBR1, ZNF462, POLI, CCDC191, C5orf34, RCOR3, ITPA, PPP1R35-AS1, POMT2, CELF2, PKP3, TSC22D2, ZNF516-AS1, DVL1, SLC25A3P1, AC080078.1, ENSG00000257839, ITGA3, SLC9A5, EPN1, KCTD20, HSD11B1L, SLC25A20, DYRK3-AS1
